microRNA set: Mllt11
Species: Mus musculus
Database: miEAA, miRTarBase mature

microRNAs (9):
- mmu-miR-3971
- mmu-miR-3089-5p
- mmu-miR-713
- mmu-miR-876-3p
- mmu-miR-15a-5p
- mmu-miR-24-3p
- mmu-miR-140-5p
- mmu-miR-26a-5p
- mmu-miR-1195
